# abolished SMN complex assembly

Organism: Schizosaccharomyces pombe
Source: PomBase single-locus phenotype annotations

A cellular process phenotype observed in the vegetative growth phase of the life cycle in which SMN complex assembly is abolished.

Genes whose perturbation gives this phenotype (2):
- gem8 (protein gem8): gem8deltaN58 (partial_amino_acid_deletion, Not assayed or wild type, gel electrophoresis) PMID:33754639
- smn1 (SMN complex subunit Smn1/Gem1): smn1-deltaYG (partial_amino_acid_deletion, Not assayed or wild type, gel electrophoresis) PMID:33754639

Identifier: FYPO:0007719
Synonyms: abolished SMN complex assembly during vegetative growth; SMN complex assembly abolished
Parent terms: is a abnormal SMN complex assembly
